Relations of Homo sapiens CTDSPL in curated interaction databases, through Pathway Commons

CTDSPL interacts with ABCC1 (IntAct/BioGRID) [PMID 27880917]; ADD2 (IntAct/BioGRID) [PMID 27880917]; ADGRL2 (IntAct/BioGRID) [PMID 27880917]; AKAP5 (IntAct/BioGRID) [PMID 27880917]; ANK3 (IntAct/BioGRID) [PMID 27880917]; APP (BIND); ARHGAP39 (IntAct/BioGRID) [PMID 27880917]; ARL13B (IntAct/BioGRID) [PMID 27880917]; ARVCF (IntAct/BioGRID) [PMID 27880917]; ATF2 (BIND) [PMID 15546613]; ATP2B1 (IntAct/BioGRID) [PMID 27880917]; ATP2B4 (IntAct/BioGRID) [PMID 27880917]; BASP1 (IntAct/BioGRID) [PMID 27880917]; BRAF (BioGRID) [PMID 27880917]; C2CD4C (IntAct/BioGRID) [PMID 27880917]; CACHD1 (IntAct/BioGRID) [PMID 27880917]; CADM1 (IntAct/BioGRID) [PMID 27880917]; CCDC8 (IntAct/BioGRID) [PMID 27880917]; CD44 (IntAct/BioGRID) [PMID 27880917]; CDC42EP1 (IntAct/BioGRID) [PMID 27880917]; CDCA3 (IntAct/BioGRID) [PMID 26186194, 27880917, 28514442, 32296183, 33961781]; CDK9 (HPRD) [PMID 10617616]; CEBPA (BIND) [PMID 15588942]; CEBPD (BIND) [PMID 15588942]; CEBPE (BIND) [PMID 15588942].
CTDSPL interacts with CEMIP2 (IntAct/BioGRID) [PMID 27880917]; CEP89 (IntAct/BioGRID) [PMID 27880917]; CLCN7 (IntAct/BioGRID) [PMID 27880917]; CNNM3 (IntAct/BioGRID) [PMID 27880917]; CREBBP (BIND) [PMID 15619633]; CTDSP1 (IntAct/BioGRID) [PMID 26186194, 28514442, 33961781]; CTDSP2 (BioGRID) [PMID 33961781]; CTNNA1 (IntAct/BioGRID) [PMID 27880917]; CTNND1 (IntAct/BioGRID) [PMID 27880917]; CXADR (IntAct/BioGRID) [PMID 27880917]; DAB2IP (IntAct/BioGRID) [PMID 27880917]; DLG4 (HPRD) [PMID 15978582]; DNMT1 (BIND) [PMID 15688037]; DNMT3A (BIND) [PMID 15688037]; DNMT3B (BIND) [PMID 15688037]; DTNA (IntAct/BioGRID) [PMID 27880917]; E2F1 (BIND) [PMID 10766737, 11799067]; E2F2 (BIND) [PMID 10766737]; E2F3 (BIND) [PMID 10766737]; E2F4 (BIND) [PMID 10766737, 11799067, 15525513, 15782160]; EFR3B (IntAct/BioGRID) [PMID 27880917]; EGFR (IntAct/BioGRID) [PMID 27880917]; ELAVL1 (BioGRID) [PMID 19322201]; ELP3 (BIND) [PMID 15616580]; ESYT2 (IntAct/BioGRID) [PMID 27880917].
CTDSPL interacts with FAM171A1 (IntAct/BioGRID) [PMID 27880917]; FAM171B (IntAct/BioGRID) [PMID 27880917]; FGFR2 (IntAct/BioGRID) [PMID 28065597]; FLVCR1 (IntAct/BioGRID) [PMID 27880917]; FMN2 (IntAct/BioGRID) [PMID 27880917]; GIPC1 (HPRD) [PMID 15978582]; GPRIN1 (IntAct/BioGRID) [PMID 27880917]; GPRIN3 (IntAct/BioGRID) [PMID 27880917]; H3-4 (BIND) [PMID 15619633, 16025112]; H4C1 (BIND) [PMID 15688037]; H4C11 (BIND) [PMID 15688037]; H4C12 (BIND) [PMID 15688037]; H4C13 (BIND) [PMID 15688037]; H4C14 (BIND) [PMID 15688037]; H4C15 (BIND) [PMID 15688037]; H4C16 (BIND) [PMID 15688037]; H4C2 (BIND) [PMID 15688037]; H4C3 (BIND) [PMID 15688037]; H4C4 (BIND) [PMID 15688037]; H4C5 (BIND) [PMID 15688037]; H4C6 (BIND) [PMID 15688037]; H4C8 (BIND) [PMID 15688037]; H4C9 (BIND) [PMID 15688037]; HDAC1 (BIND) [PMID 15619633, 15688037]; HDAC2 (BIND) [PMID 15619633].
CTDSPL interacts with HDAC3 (BIND) [PMID 15619633]; HDAC4 (BIND) [PMID 15619633]; HDAC5 (BIND) [PMID 15619633]; HES1 (BIND) [PMID 15546612]; HNRNPL (BioGRID) [PMID 28611215]; HSPA12A (IntAct/BioGRID) [PMID 27880917]; ITGA5 (IntAct/BioGRID) [PMID 27880917]; ITGA6 (IntAct/BioGRID) [PMID 27880917]; JUN (BIND) [PMID 15546613]; KAT2B (BIND) [PMID 15616580]; KCNE3 (BioGRID) [PMID 33961781]; KIAA1549 (IntAct/BioGRID) [PMID 27880917]; KIRREL1 (IntAct/BioGRID) [PMID 27880917]; KRT25 (BIND) [PMID 15546612]; MAGEA8 (BioGRID) [PMID 33961781]; MARVELD2 (IntAct/BioGRID) [PMID 27880917]; MBP (IntAct/BioGRID) [PMID 28514442, 32296183, 33961781]; MCAM (IntAct/BioGRID) [PMID 27880917]; MECP2 (BIND) [PMID 14633992]; MICAL3 (IntAct/BioGRID) [PMID 27880917]; MPZL1 (IntAct/BioGRID) [PMID 27880917]; NECTIN2 (IntAct/BioGRID) [PMID 27880917]; NF2 (IntAct/BioGRID) [PMID 27880917]; NIBAN2 (IntAct/BioGRID) [PMID 27880917]; NOTCH1 (IntAct/BioGRID) [PMID 27880917].
CTDSPL interacts with NUMB (IntAct/BioGRID) [PMID 27880917]; NUMBL (IntAct/BioGRID) [PMID 27880917]; PACS1 (IntAct/BioGRID) [PMID 27880917]; PALM (IntAct/BioGRID) [PMID 27880917]; PALM2AKAP2 (IntAct/BioGRID) [PMID 27880917]; PCDH7 (BioGRID) [PMID 27880917]; PIAS2 (BIND) [PMID 15580267]; PLXNB1 (HPRD) [PMID 12123608]; POLR2A (BIND) [PMID 15546612]; PPP1R9A (IntAct/BioGRID) [PMID 27880917]; PSD3 (IntAct/BioGRID) [PMID 27880917]; PTPN14 (IntAct/BioGRID) [PMID 27880917]; RBL2 (BIND) [PMID 15525513]; RBPJ (BIND) [PMID 15546612]; RELL1 (IntAct/BioGRID) [PMID 27880917]; REST (BIND) [PMID 15035981]; RFTN1 (IntAct/BioGRID) [PMID 27880917]; ROBO1 (IntAct/BioGRID) [PMID 27880917]; SIRT7 (BioGRID) [PMID 26867678]; SLC12A2 (IntAct/BioGRID) [PMID 27880917]; SLC12A7 (IntAct/BioGRID) [PMID 27880917]; SLC29A1 (IntAct/BioGRID) [PMID 27880917]; SLC30A1 (IntAct/BioGRID) [PMID 27880917]; SLC38A1 (IntAct/BioGRID) [PMID 27880917]; SLC39A10 (IntAct/BioGRID) [PMID 27880917].
CTDSPL interacts with SLC39A6 (IntAct/BioGRID) [PMID 27880917]; SLC3A2 (IntAct/BioGRID) [PMID 27880917]; SMAD1 (IntAct/DIP) [PMID 16882717]; SMAD2 (IntAct/DIP) [PMID 16882717]; SMARCA4 (BIND) [PMID 15035981, 15616580]; SMARCA5 (BIND) [PMID 15616580]; SMARCC2 (BIND) [PMID 15035981]; SNAI1 (BioGRID/HPRD) [PMID 19004823]; SP1 (BIND) [PMID 15619633]; SP3 (BIND) [PMID 15619633]; SPTBN2 (IntAct/BioGRID) [PMID 27880917]; SUPT16H (BIND) [PMID 15546612]; TBC1D10B (IntAct/BioGRID) [PMID 27880917]; TBC1D4 (IntAct/BioGRID) [PMID 27880917]; TIAM1 (IntAct/BioGRID) [PMID 27880917]; TJP1 (IntAct/BioGRID) [PMID 27880917]; TTC7B (IntAct/BioGRID) [PMID 27880917]; TULP3 (IntAct/BioGRID) [PMID 27880917]; USP29 (BioGRID) [PMID 32973332]; USP31 (IntAct/BioGRID) [PMID 27880917]; ZDHHC5 (IntAct/BioGRID) [PMID 27880917].